Organism: Nakaseomyces glabratus CBS 138
Source: Gene Ontology annotations
Aspect: biological process
Evidence codes: IEA electronic annotation

Genes annotated directly (1):
- CAGL0J05038g: acts upstream of or within, IEA

GO term: cytokinin biosynthetic process
The chemical reactions and pathways resulting in the formation of cytokinins, a class of adenine-derived compounds that can function in plants as growth regulators.
Identifier: GO:0009691
Synonyms: cytokinin anabolism; cytokinin biosynthesis; cytokinin formation; cytokinin synthesis
Parent terms: is a cytokinin metabolic process; is a hormone biosynthetic process
